Gene list: MP_INCREASED_SUSCEPTIBILITY_TO_SYSTEMIC_LUPUS_ERYTHEMATOSUS
Species: Mus musculus
Database: MSigDB 2026.2.Mm, Mammalian Phenotype Ontology
Description: greater likelihood that an organism will develop inflammatory connective tissue symptoms characteristic of lupus including skin rash, arthritis and inflammation of different organs
Exact source: MP:0004801

Members (19):
- Bsg (basigin)
- Fasl (Fas ligand)
- Dnase1 (deoxyribonuclease I)
- Lyn (Lyn proto-oncogene, Src family tyrosine kinase)
- Polb (polymerase (DNA directed), beta)
- Scarf1 (scavenger receptor class F, member 1)
- Trex1 (three prime repair exonuclease 1)
- Mtus1 (mitochondrial tumor suppressor 1)
- Apoe (apolipoprotein E)
- Fas (Fas cell surface death receptor)
- Tnip1 (TNFAIP3 interacting protein 1)
- Rasgrp1 (RAS guanyl releasing protein 1)
- Tbc1d10c (TBC1 domain family, member 10c)
- Tlr7 (toll-like receptor 7)
- Ifih1 (interferon induced with helicase C domain 1)
- Mta2 (metastasis-associated gene family, member 2)
- Ncf2 (neutrophil cytosolic factor 2)
- Lbr (lamin B receptor)
- Coro1a (coronin, actin binding protein 1A)
